Disease: pulmonary sarcoidosis
Species: Caenorhabditis elegans
Database: Alliance of Genome Resources disease annotations
Description: A sarcoidosis that is characterized by noncaseating granulomatous infiltration of the lungs and supporting lymph nodes, bilateral hilar adenopathy, and pulmonary issues, has symptom shortness of breath, fatigue, wheezing, and chronic cough, and develops_from a type IV hypersensitivity reaction.
Identifier: DOID:13406
Synonyms: lung sarcoidosis
Parent terms: is a sarcoidosis; is a interstitial lung disease
Evidence codes: IEA electronic annotation

Associated genes (15):
- cnp-2 (Calcineurin-interacting protein 2): marker via orthology, IEA based on MUC1 (Hsa)
- egrh-2 (C2H2-type domain-containing protein): marker via orthology, IEA based on EGR1 (Hsa)
- egrh-1 (Early growth response factor homolog 1): marker via orthology, IEA based on EGR1 (Hsa)
- chil-18 (GH18 domain-containing protein): marker via orthology, IEA based on CHI3L1 (Hsa)
- chil-17 (GH18 domain-containing protein): marker via orthology, IEA based on CHI3L1 (Hsa)
- adah-1 (adenosine deaminase): marker via orthology, IEA based on ADA (Hsa)
- chil-13 (GH18 domain-containing protein): marker via orthology, IEA based on CHI3L1 (Hsa)
- chil-8 (GH18 domain-containing protein): marker via orthology, IEA based on CHI3L1 (Hsa)
- chil-23 (GH18 domain-containing protein): marker via orthology, IEA based on CHI3L1 (Hsa)
- Y46B2A.3 (Fibrinogen C-terminal domain-containing protein): marker via orthology, IEA based on MUC1 (Hsa)
- cht-1 (putative endochitinase): marker via orthology, IEA based on CHI3L1 (Hsa)
- chil-11 (GH18 domain-containing protein): marker via orthology, IEA based on CHI3L1 (Hsa)
- chil-24 (GH18 domain-containing protein): marker via orthology, IEA based on CHI3L1 (Hsa)
- chil-15 (GH18 domain-containing protein): marker via orthology, IEA based on CHI3L1 (Hsa)
- chil-2 (GH18 domain-containing protein): marker via orthology, IEA based on CHI3L1 (Hsa)
